regulation of mammary gland epithelial cell proliferation
Mus musculus, Gene Ontology annotations

Any process that modulates the frequency, rate or extent of mammary gland epithelial cell proliferation.

Identifier: GO:0033599
Parent terms: is a regulation of epithelial cell proliferation
Regulates: regulates mammary gland epithelial cell proliferation
Child terms with annotated genes: negative regulation of mammary gland epithelial cell proliferation (7); positive regulation of mammary gland epithelial cell proliferation (8)
Aspect: biological process
Evidence codes: IEA electronic annotation; IMP mutant phenotype; ISO sequence orthology

Genes annotated directly (5):
- Bax (BCL2-associated X protein): acts upstream of or within, IMP (regulates mammary gland epithelial cell proliferation) PMID:10363969
- Deaf1 (DEAF1, transcription factor): involved in, IMP PMID:18826651; IEA; ISO
- Gpx1 (glutathione peroxidase 1): involved in, IEA; ISO
- Hoxa5 (homeobox A5): acts upstream of or within, IMP (regulates mammary gland epithelial cell proliferation) PMID:16607641
- Pygo2 (pygopus 2): acts upstream of or within, IMP PMID:19487454

Further genes annotated to more specific terms (15):
Agap2, Brca2, Ccnd1, Cdkn2a, Etv4, Gata3, Iqgap3, Kdm5b, Mst1, Phb2, Robo1, Rreb1, Rtn4, Zfas1, Zfp703
